SBK2 (Homo sapiens): relations recorded in curated interaction databases

SBK2 interacts with CDC37 (IntAct/BioGRID) [PMID 32707033]; DDOST (IntAct/BioGRID) [PMID 32707033]; HSP90AA1 (IntAct/BioGRID) [PMID 32707033]; HSP90AB1 (IntAct/BioGRID) [PMID 32707033]; MAVS (IntAct/BioGRID) [PMID 32707033]; TMPRSS11E (IntAct/BioGRID) [PMID 32707033].